Transcription factor: MTERF1 (mitochondrial transcription termination factor 1)
Species: Homo sapiens
Database: ChEA3 tissue library, ovary
Content: genes co-expressed with the factor in samples of this tissue

Co-expressed genes (300):
ORC5, KRIT1, RINT1, ZNF138, SYPL1, GORAB, ARV1, ZBED8L, CLDN12, DLD, TMEM267, ZSCAN21, WDR89, ZNF701, FPGT, PCNP, SMIM30, THNSL1, HBP1, CAPZA2, STYX, ARL14EP, NDUFA5, SELENOF, ZNF107,
ARFIP1, BLZF1, ZMYM6, GTPBP10, ZKSCAN5, SEC22A, SLC25A40, STXBP3, KRCC1, VPS50, SLC35A5, FASTKD2, ZBTB33, CGRRF1, TMEM243, FAM133B, FASTKD1, NUDT12, SLC37A3, SRP9, C5orf15, OMA1, VCPKMT, TATDN1, WDR5B,
G2E3, C1D, SRI, MIER1, MARCHF7, ZNF468, SLC30A6, TRMT10C, C2orf76, SDHAF3, SNX6, DCUN1D1, ZNF680, AP5M1, PKN2, NAPG, SRPK2, RP11-488L18.4, PPA1, MTERF3, H3-3A, RPS27, POT1, RMP64, PMPCB,
ATP5MF, PPA2, TSLIG1, TRUB1, SLC30A7, ATP6V1A, PEX1, MKKS, CD46, KLHL28, MOB4, PUS7, MAT2B, CCNT2, TMEM128, BTF3L4P2, TANK, TLK1, ZNF800, FOXN2, ZNF610, SSBP1, COP1, BCAP29, ASNSD1,
MYNN, SCFD1, SGCE, LSM8, MRPL42, ZMYM1, TMEM209, MORC3, EMC2, RBM48, FASTKD3, AFTPH, ANKIB1, EIF3E, DPY19L4, ZMPSTE24, ZNF350, TMEM260, TRIT1, EIF3M, KATNBL1, MED7, COXFA4, ATP5PB, TMEM126B,
TRMT5, ARPC1A, FAM204A, ATL2, SRP54, IMMP2L, SRGAP2B, RPL39, THAP5, ZNF708, TRAPPC13, BET1, STYXL1, GALNT3, RPL24, VPS45, RBBP4, IKZF5, NIT2, TMEM59, TMEM60, ZNF655, ARMC8, LAMTOR3, NIPSNAP2,
MMADHC, ZNF148, SNX16, CRIPT, DTD2, TMEM144, RABL3, METTL18, TMED2, COMMD3, TMEM230, NMD3, AASDH, EXOC1, TMEM39A, CARF, TBC1D15, NMI, RNF13, PSMG2, NFE2L2, CEPT1, AZIN1, ZNF644, GTF3C3,
DCAF13, TMEM216, PLEKHF2, POLR2K, MBD4, SIX4, PRELID3B, SLC25A12, HSD17B12, LIN9, CALM2, CXADR, NCK1, MRPL50, ZNF394, PPP2R5C, SAMTOR, PIGC, ZFAND1, ZNF721, ORMDL1, ZNF253, PEX11A, PPP1R9A, LIN7C,
RBIS, GABPA, TGDS, RP11-111K18.1, USP15, COPS5, SENP8, C14orf119, NSUN7, ZNF252P, RNF170, MRPL13, EEF1AKMT2, THUMPD3, TMEM50B, MFSD8, COX16, MEAF6, ADAM17, STEAP1, NIFK, TXNL1, ATPSCKMT, ZRANB2, LMBRD1,
RP11-313P13.4, CTDSPL2, SLC71A1, WDR12, SDHD, ING3, SDE2, NCKAP1, GABPB1, ARL5A, GATAD1, CEP70, ZNF230, CETN2, API5, ZZZ3, PTCD3, RBM7, ZNF140, POGLUT1, PGGT1B, CASD1, MED21, DERA, ZSCAN26,
FNIP1, TIA1, TP53RK, ASF1A, MOB1A, CBLL1, ZNF649, OSGEPL1, ALG6, MRPL44, PSMC2, PRIM2, NAA50, SLC25A36, NCBP1, MYCBP, C1GALT1C1, ADD3, RNF138, CRNKL1, DBF4, MED4, RPL21, PRKRA, GTF2A1,
GTF2H3, IMPACT, COPS2, LAMP2, TMEM106B, KLHL27, PHTF2, IFRD1, ARPC5, TMEM33, ZBTB41, RAB2A, PRPF40A, PDHB, NDUFB5, COMMD8, KBTBD3, COPB2, ANKRD49, TTC5, BTF3L4, KATNAL2, TFB2M, SYNJ2BP, ZFAND6
